Organism: Sus scrofa
Source: Gene Ontology annotations
Aspect: molecular function
Evidence codes: IBA biological aspect of ancestor; IEA electronic annotation

Genes annotated directly (1):
- LALBA (lactalbumin alpha): enables, IBA

Genes annotated directly: enables, IEA; IBA (6):
LYZ, P12069, LYZL6, LOC100523177, P12067, CPSF6

Genes annotated directly: enables, IEA (4):
- A0A287AWZ4
- LYZL4
- SPACA3 (sperm acrosome associated 3)
- SPACA5 (sperm acrosome associated 5)

GO term: lysozyme activity
Catalysis of the hydrolysis of the beta-(1->4) linkages between N-acetylmuramic acid and N-acetyl-D-glucosamine residues in a peptidoglycan.
Identifier: GO:0003796
Synonyms: 1,4-N-acetylmuramidase activity; mucopeptide glucohydrolase activity; mucopeptide N-acetylmuramoylhydrolase activity; muramidase activity; N,O-diacetylmuramidase activity
Parent terms: is a hydrolase activity, hydrolyzing O-glycosyl compounds; is a peptidoglycan muralytic activity
